# Increased CSF leucine concentration

Organism: Homo sapiens
Source: Human Phenotype Ontology gene annotations

Abnormally increased levels of leucine in cerebrospinal fluid.

Genes with this phenotype in their diseases (1):
- DLD (dihydrolipoamide dehydrogenase): pyruvate dehydrogenase E3 deficiency (OMIM:246900, 1/1)

Identifier: HP:0500191
Synonyms: High leucine levels in cerebrospinal fluid
Parent terms: is a Abnormal CSF leucine concentration
